Organism: Mus musculus
Source: MSigDB 2026.2.Mm, Mammalian Phenotype Ontology

Members (375):
Septin12, Clpp, Brd7, Pms2, Tbpl1, Ybx3, Spo11, Sycp3, Gamt, Ovol1, Strbp, Thumpd1, Safb2, Nr2c2, Dnaaf3, Lipe, Ccne2, Bub1, Akap9, Ddr2, Lancl1, Agbl5, Dnaja1, Fgf9, Mcm9,
Aspm, Gata4, Cdk2, Rbp1, Rln1, Apex1, Phf13, Arhgdia, Alms1, Pum2, Hsd17b3, Tsc22d3, Ehd4, Ehd1, Ubb, Dnmt3l, Clec4a2, Tinf2, Far1, Zfp384, Rad50, Map7, Arx, Dmrtb1, Egr4,
Ide, Ptp4a2, Hoxa10, Rad23b, Vrk1, Brme1, Zswim7, Inhba, Pik3cb, Slc4a2, Lama2, Xpa, Ccdc152, Cnot7, Hadh, H3f4, Ebf2, Mcph1, Crem, Jam3, Mettl5, Nhlh2, Bsg, Fads2, Dazl,
Prl3c1, Actl7b, Alk, Adra1b, Bmp4, Fancm, Cbx3, Asb17, Csnk1g2, Cga, Hmga1, Ar, Cyp19a1, Nr5a1, Stk35, Patz1, Rad18, Faap20, Hip1, Ahr, Prokr2, Ggt1, Kctd13, Mcm8, E2f1,
Tdrd12, Rec114, Adipor2, Rad51c, Spast, Tafazzin, Bmyc, Egr1, Abhd5, Syce1, Tbc1d20, Zpbp, Pias2, Setx, Kif18a, Orai1, Thap4, Tssk3, Ube2w, Brdt, Rapgef6, Mkrn2, Foxa3, Fance, Kiss1r,
Hsd17b4, Gba2, Epb41l2, Bmp8b, Knstrn, Xkr8, Akt1, Zfp541, Ccnb1ip1, Mir202, Mast4, Ift56, Pdcl2, Rnf17, Ret, Pot1b, Guf1, Pin1, Npc1, Fancd2, Spink2, Kl, Trip13, Sox2, Scaper,
Spata22, Fancc, Pum1, Wfs1, Sult1e1, Fshb, Cetn1, Tas1r1, Prdm9, Slc19a1, Bcl2l2, Fndc3a, Sgms1, Brd4, Fanci, Plekha5, Nectin2, Lmna, Pepd, Ddx4, Tcfl5, Mgat5b, Limk2, Tubb4b, Cyp11a1,
Nup210l, Kpna6, 1700052I22Rik, B4galt1, Jund, Hspa4, 4930447C04Rik, Hspbp1, Dhh, Pafah1b1, Amph, Upk1a, Ranbp9, Ppm1d, Nos2, Dpy19l2, Ythdf2, Redic1, Piwil4, Zfp296, Lrat, Tdrd5, Inpp5b, Gt(ROSA)26Sor, Adgrg1,
Nkd1, Siah1a, Ncoa2, Pten, Fancb, Vipr2, Fos, Galnt3, Pick1, Ggnbp1, Rxrb, Dazap1, Elmo1, Lztfl1, Otx1, Wdr48, Npepps, Ggnbp2, Rnf138, Abca1, Ccdc38, Oca2, Acvr2a, Poc1a, Mrnip,
Mov10l1, Rimklb, Taf7l, Apaf1, Safb, Wdr11, Dmrt1, Mybl1, Gnpat, Adrm1, Creb3l4, Dmc1, Smap2, Pld6, Cep63, Prss50, Serpina5, Nr0b1, Arid5b, Hmgb2, Alkbh1, Six5, Cldn11, Wfdc15a, Fancg,
Polg, Ocln, Gnrhr, Kcnj6, Ppp1cc, Ndufa13, Ing2, E2f5, Sox3, Hsf2, Bax, Bmi1, Pold3, Rnf8, Sohlh1, Kdm4d, Usp2, Vip, Bmp8a, Cdc14a, Esr1, Arsa, Wdr62, Alkbh5, Gtf2a1,
Fanca, Amhr2, Scmh1, Hormad1, Vdr, Dcun1d1, Sycp1, Fshr, Spata2, Wwox, Spag16, Zc3hc1, Cep131, Rhox13, Rara, Rnf216, Atf7ip2, Cdk4, Arb2a, Klhl10, Spocd1, Kash5, Kitl, Tmem203, Fbxo38,
Taf4b, Fancl, Cnbd2, Brip1, Tsn, Hfm1, Lgals3, Usp1, Agps, Sbf1, Atm, Stx2, Chd7, Kit, Nanos2, Snai2, Sox8, Ccdc183, Cyct, Nf1, Ccdc178, Lhcgr, Cry1, B4galnt1, Rfx2,
Gmnc, Cd59b, Kdm3a, Pramel1, Pcyt1b, Nr1h2, M1ap, Tex19.1, Swsap1, Katnal2, Fyn, Zbtb16, Mad2l2, Dmrtc2, Mex3b, Adgrg2, Usp26, Lgr4, Tpst2, Agpat3, Iqch, Cfap69, Mei4, Ankrd31, Mdc1,
Papolb, Clcn2, H2ax, Katnal1, Rec8, Nxf2, Cep250, Ctsl, Camk4, Sycp2, Spata6, Ror2, Mlx, Sirt1, Siglech, Cfap65, Gm38999, Shoc1, Tex14, Gja1, Nfe2l2, Tasp1, Ythdc2, Zfp148, Tspyl5

Gene list: MP_ABNORMAL_SEMINIFEROUS_TUBULE_MORPHOLOGY
any structural anomaly of the tubules in the testes where spermatogenesis occurs
Exact source: MP:0002216
